Set: Lymphocytic colitis
Species: Homo sapiens
Database: Enrichr library Rare Diseases AutoRIF Gene Lists
Set type: genes associated with a disease
Resource: https://amp.pharm.mssm.edu/geneshot/

Genes (161):
CD40, IL13, CCL11, MMP9, MAGI2, CXCR4, CXCL10, CD68, CD1D, IRF8, CD5, AANAT, CD4, CIC, SLAMF6, PTPN22, BNIP3, GDA, TJP1, IFIH1, CD1A, TRAF3, IFIT2, STH, STAR,
IFI35, IRF2BP1, CX3CL1, CTNNB1, IRF2BP2, HRC, IL15, NNT, TP53, PALM, IRF7, CCR4, GAST, CD79B, CD3E, MKI67, CCL4, OCLN, CCL22, IFRD2, EPX, MAGI3, POR, HP, CCL3,
CCN2, BCR, CXCL5, IL2, CCL5, KRT7, LTB, CD84, F11R, PRKN, ASMT, APC, IL10, PARD3, IRF9, STAT5A, KRAS, RAN, MALL, CCL2, SYK, SGK1, TPH1, CX3CR1, PYY,
CD19, IL4, CEACAM5, FOXP3, TLR5, MED1, CRP, IFI30, ADO, NOS3, CD79A, GAN, MLH1, CXCL11, HLA-B, CXCR1, CCL7, XIAP, MSC, CXCL9, CD14, IL37, IRF1, CXCR2, STAT5B,
MAP2K1, TBX21, MIP, IFIT3, IRAK2, CLDN1, CXCL12, HLA-DQB1, CXCL8, TPM3, TIA1, FCAR, MARCO, NOS2, GATA3, FTCD, REN, EGFR, OMG, IRF4, TNF, MPO, PTS, CXCL2, RORC,
CFP, PDCD1, PIK3CD, CTLA4, CCR2, IRAK3, ITCH, PCNA, CCR3, IFI44, CHAT, HLA-A, IFIT1, SH2D1A, PTEN, MUC2, SLAMF1, CCL20, PMS2, MAP2K2, ACD, TG, TPO, IRF2, NOD2,
STAT3, UNG, IFRD1, MAGI1, IL17C, MCC, KIT, PTGS2, ATM, CD2, CGA
